Organism: Danio rerio
Source: FishEnrichr library Phenotype GeneRIF
Set type: genes linked to the term through PubMed papers that mention both

Genes (10):
med27 tbx16 efnb2a lmx1ba 573464 lmx1bb brd2a 573477 nkx6-1 eno2

Gene set: CNS interneuron
